# GO0030431 sleep

Organism: Mus musculus
Source: miEAA, miRWalk GO mature

microRNAs (4):
- mmu-miR-297a-5p
- mmu-miR-9-5p
- mmu-miR-19b-3p
- mmu-miR-425-5p
